# Mydriasis

Organism: Homo sapiens
Source: DisGeNET, all sources
Class: Sign or Symptom

Score 0.1 to 0.3 (9):
ACTA2, GNA11, GNAQ, LOXL1, PEX10, BAP1, KMT2B, SF3B1, CYSLTR2

Score below 0.1, mostly text-mined (16):
- ACTB (actin beta)
- APOE (apolipoprotein E)
- CALCA (calcitonin related polypeptide alpha)
- CHRM3 (cholinergic receptor muscarinic 3)
- ELK3 (ETS transcription factor ELK3)
- NRG1 (neuregulin 1)
- HTR1A (5-hydroxytryptamine receptor 1A)
- IL6 (interleukin 6)
- CXCL8 (C-X-C motif chemokine ligand 8)
- ITPR1 (inositol 1,4,5-trisphosphate receptor type 1)
- PLXNA2 (plexin A2)
- POU6F1 (POU class 6 homeobox 1)
- TLR2 (toll like receptor 2)
- PHOX2B (paired like homeobox 2B)
- FLVCR1 (FLVCR choline and heme transporter 1)
- EBPL (EBP like)

UMLS: C0026961
